fatty acid synthase activity
Bos taurus, Gene Ontology annotations

Catalysis of the reaction: acetyl-CoA + n malonyl-CoA + 2n NADPH + 2n H+ = long-chain fatty acid + n+1 CoA + n CO2 + 2n NADP+.

Identifier: GO:0004312
Synonyms: fatty-acid synthase activity
Parent terms: is a acyltransferase activity, transferring groups other than amino-acyl groups
Aspect: molecular function
Evidence codes: IBA biological aspect of ancestor; IEA electronic annotation

Genes annotated directly (1):
- FASN (fatty acid synthase): enables, IEA; IBA
